Organism: Homo sapiens
Source: miEAA, miRTarBase mature

microRNAs (40):
- hsa-miR-6868-5p
- hsa-miR-6822-3p
- hsa-miR-449b-5p
- hsa-miR-6875-5p
- hsa-miR-3128
- hsa-miR-6883-5p
- hsa-miR-3194-3p
- hsa-miR-6834-5p
- hsa-miR-6129
- hsa-miR-4739
- hsa-miR-449a
- hsa-miR-4720-5p
- hsa-miR-1249-5p
- hsa-miR-942-3p
- hsa-miR-6785-5p
- hsa-miR-6797-5p
- hsa-miR-34a-5p
- hsa-miR-6127
- hsa-miR-4802-3p
- hsa-miR-34c-5p
- hsa-miR-5691
- hsa-miR-149-3p
- hsa-miR-132-5p
- hsa-miR-4786-3p
- hsa-miR-6805-3p
- hsa-miR-6133
- hsa-miR-1321
- hsa-miR-760
- hsa-miR-6130
- hsa-miR-766-3p
- hsa-miR-4267
- hsa-miR-3126-5p
- hsa-miR-3925-3p
- hsa-miR-548au-3p
- hsa-miR-5588-5p
- hsa-miR-4756-5p
- hsa-miR-4799-3p
- hsa-miR-8057
- hsa-miR-4728-5p
- hsa-miR-4510

microRNA set: UBL4A
